Organism: Mus musculus
Source: miEAA, miRWalk GO mature

microRNAs (5):
- mmu-miR-30e-5p
- mmu-miR-181a-5p
- mmu-miR-301b-3p
- mmu-miR-124-3p
- mmu-miR-17-5p

microRNA set: GO0072357 ptw pp1 phosphatase complex
